Gene set: Enterovirus B97 VP4
Species: Homo sapiens
Database: Enrichr library Virus-Host PPI P-HIPSTer 2020
Set type: human proteins that interact, or are predicted to interact, with a virus or viral protein
Resource: http://phipster.org/

Genes (16):
ACTA1, ACTB, ATM, B2M, CUL3, EIF2AK2, GRB2, HLA-DMA, NMT1, OC90, SQSTM1, SRC, STAT1, STAT3, UBC, UBD
